# PMC5582996 F1

Organism: Homo sapiens
Source: Enrichr library PFOCR Pathways 2023
Set type: genes read from a pathway figure of a published paper
Resource: https://pfocr.wikipathways.org/

Genes (9):
DCHS1, FAT3, FAT1, FAT2, FAT4, HOMER1, APP, ATN1, VASP

Study: PMC5582996
